Phenotype: lethal (part 3 of 15)
Species: Drosophila melanogaster
Database: FlyBase phenotype annotations (phenotypic class, or the anatomical structure affected)
Description: A phenotype of a population that is the death of all animals in that population at some stage or stages prior to becoming a mature adult, where mature is defined as after adult stage A3 (FBdv:00006012).
Identifier: FBcv:0000351
Parent terms: is a increased mortality during development
Child terms with annotated genes: lethal - all die before end of P-stage (2703)
Aspect: phenotypic class
Further genes annotated only to more specific terms: 1184

Genes whose perturbation gives this phenotype, continued:
- ttf: ttf<2L-396-40> (recessive); ttf<2L-396-40> (embryonic stage, germline clone, non-rescuable maternal effect, recessive)
- bigmax: bigmax<1> (conditional) PMID:23593032
- l(1)A13: l(1)A13<A13> (recessive)
- l(3)S007915: l(3)S007915<S007915> (recessive) PMID:9409831
- nod: nod<DTW> (recessive, cold sensitive) PMID:1743485; nod<DTW> (recessive, cold sensitive) PMID:8159164; nod<DR4> (male, cold sensitive) PMID:8159164
- fs(1)M8: fs(1)M8<1> (rescuable maternal effect)
- l(3)93Cd: l(3)93Cd<2> (recessive, heat sensitive) PMID:17246190; l(3)93Cd<3> (recessive) PMID:17246190
- l(2)35Fg (lethal (2) 35Fg): l(2)35Fg<k08106a> (recessive)
- RabX4: RabX4<CRISPR> PMID:33666175
- osp: osp<rJ571> (recessive) PMID:8798144
- l(3)99DEi: l(3)99DEi<9-27> (recessive)
- Kmn1: Kmn1<G0237> (recessive); Kmn1<G0237> (first instar larval stage, recessive) PMID:20980244; Kmn1<G0237> (embryonic stage, recessive) PMID:20980244
- l(3)S091014: l(3)S091014<S091014> (recessive); l(3)S091014<S091014> (recessive) PMID:9409831
- rtv: rtv<1> (recessive); rtv<10> (recessive) PMID:3923338; rtv<9> (recessive); 6 more
- l(1)10Da: l(1)10Da<2> (recessive) PMID:2499512; l(1)10Da<2> (germline clone, maternal effect, recessive) PMID:2499512
- pistachio-26F: pistachio-26F<32.1> PMID:23450845
- l(3)CC00864: l(3)CC00864<CC00864> PMID:17194782
- l(2)k04222b: l(2)k04222b<k04222b> (recessive); l(2)k04222b<k04222b> (recessive) PMID:10471706
- gwl: gwl<716> PMID:22649080
- l(3)100Ab: l(3)100Ab<3> (recessive) PMID:8097886; l(3)100Ab<4> (recessive) PMID:8097886; l(3)100Ab<6> (recessive) PMID:8097886; 5 more
- l(2)SH2018: l(2)SH2018<SH2018> (recessive)
- Alh: Alh<RV32> (recessive) PMID:11165485; Alh<r13> (recessive) PMID:1901816; Alh<r13> (recessive) PMID:17249041; 16 more
- l(1)G0320: l(1)G0320<G0320> (recessive); l(1)G0320<PL52> (recessive) PMID:11744370
- l(3)S070209b: l(3)S070209b<S070209b> (recessive) PMID:9409831
- heix: heix<unspecified> (recessive) PMID:2123463; heix<k12401> (recessive); heix<k12401> (recessive) PMID:9491068; 6 more
- l(2)k17019a (lethal (2) k17019a): l(2)k17019a<k17019a> (recessive)
- RYBP: RYBP<Δ55> PMID:18562658; RYBP<KG08683> (embryonic stage) PMID:18562658
- crb: crb<B-82> PMID:8404531; crb<D88-9> (recessive) PMID:28306104; crb<MI05382-GFSTF.0> PMID:25824290; 23 more
- fh: fh<200GAA> (recessive, temperature conditional) PMID:32744307
- l(4)102CDb (lethal (4) 102CDb): l(4)102CDb<1> (recessive) PMID:14170379; l(4)102CDb<4> (recessive) PMID:5569209
- l(2)SH0388: l(2)SH0388<SH0388> (recessive)
- Srlp: Srlp<CRISPR> (recessive) PMID:30931935
- l(3)S045831: l(3)S045831<S045831> (recessive) PMID:9409831; l(3)S045831<S045831> (pupal stage, recessive); l(3)S045831<S045831> (larval stage, recessive)
- l(2)46F4: l(2)46F4<46F4> (recessive) PMID:10101121
- l(2)SH1044: l(2)SH1044<SH1044> (recessive)
- l(1)G0372: l(1)G0372<G0372> (recessive); l(1)G0372<G0372> (pupal stage); l(1)G0372<G0372> (pharate adult stage)
- snf: snf<J210> PMID:11557816; snf<1> (dominant, maternal effect) PMID:3145197; snf<1> (male); 2 more
- aPKC: aPKC<k06403> (recessive); aPKC<as2> (recessive) PMID:30635282; aPKC<psu265> (recessive) PMID:19789180; 11 more
- l(2)SH0139: l(2)SH0139<SH0139> (recessive)
- l(1)5ACa: l(1)5ACa<17-215> (recessive); l(1)5ACa<10-96> (recessive)
- l(2)SH0476: l(2)SH0476<SH0476> (recessive)
- Mlc2: Mlc2<E38> (recessive) PMID:1469046
- hsk (helter-skelter): hsk<1> (dominant, maternal effect) PMID:8913753
- ND-ACP: ND-ACP<j4A6> (recessive) PMID:10471706; ND-ACP<j4A6> (recessive) PMID:10394906
- l(2)k06020: l(2)k06020<k06020> (recessive) PMID:9491068
- l(2)s1864: l(2)s1864<s1864> (recessive)
- RpS18: RpS18<c02853> PMID:24129492
- l(3)98Dj (lethal (3) 98Dj): l(3)98Dj<M316> (recessive)
- l(3)S115510b: l(3)S115510b<S115510b> (recessive) PMID:9409831
- l(3)S098916: l(3)S098916<S098916> (recessive)
- l(2)SH0115: l(2)SH0115<SH0115> (recessive)
- l(1)7Aa: l(1)7Aa<47> (recessive) PMID:17246118; l(1)7Aa<44> (recessive) PMID:17246118; l(1)7Aa<3n1> (recessive) PMID:17246118; 35 more
- l(2)SH2215: l(2)SH2215<SH2215> (recessive)
- l(2)SH0906: l(2)SH0906<SH0906> (recessive)
- l(1)G0187: l(1)G0187<G0187> (pupal stage); l(1)G0187<G0187> (pharate adult stage)
- l(2)45Da: l(2)45Da<EMS39> (recessive); l(2)45Da<EMS74> (recessive); l(2)45Da<EMS9> (recessive)
- l(3)S114414b: l(3)S114414b<S114414b> (recessive) PMID:9409831
- l(3)S096404: l(3)S096404<S096404> (recessive)
- l(3)L6332: l(3)L6332<L6332> (recessive); l(3)L6332<L6332> (recessive) PMID:10471706
- l(2)31Da: l(2)31Da<unspecified> (recessive) PMID:8514131
- l(1)11Fb: l(1)11Fb<2> (recessive) PMID:2499512
- 2L2921: 2L2921<2L2921> (recessive) PMID:17603108
- l(3)S094105b: l(3)S094105b<S094105b> (recessive) PMID:9409831
- l(1)adl4: l(1)adl4<ts1> (heat sensitive) PMID:17246331
- l(1)18: l(1)18<ts19> (recessive, heat sensitive); l(1)18<ts18> (recessive, heat sensitive)
- l(1)N5: l(1)N5<1> (recessive)
- l(2)24EFa: l(2)24EFa<1> (recessive); l(2)24EFa<3> (recessive); l(2)24EFa<2> (recessive)
- l(3)06497: l(3)06497<06497> (recessive)
- Tnpo: Tnpo<CR92235-TG4.2> PMID:34314705
- l(1)2BCb: l(1)2BCb<11-94> (recessive)
- l(2)k07803: l(2)k07803<k07803> (recessive)
- l(1)G0164: l(1)G0164<G0164> (recessive)
- l(1)296-13: l(1)296-13<1> (recessive) PMID:17246887
- l(4)102CDv: l(4)102CDv<4> (recessive) PMID:5569209; l(4)102CDv<1> (recessive) PMID:5569209; l(4)102CDv<2> (recessive) PMID:5569209; 1 more
- rsc: rsc<1> (female)
- l(1)G0186: l(1)G0186<G0186> (recessive)
- AIF: AIF<e04281> PMID:41438600
- l(1)2Dh: l(1)2Dh<1> (recessive); l(1)2Dh<1> (recessive) PMID:813108
- l(2)Su(Sp): l(2)Su(Sp)<1> (recessive) PMID:2108904
- l(2)SH2259: l(2)SH2259<SH2259> (recessive)
- l(1)291-100: l(1)291-100<1> (recessive) PMID:17246887
- l(1)G0277: l(1)G0277<G0277> (recessive)
- dra: dra<47> (recessive) PMID:9283598
- l(3)j8B9: l(3)j8B9<j8B9> (recessive); l(3)j8B9<j8B9> (recessive) PMID:10471706
- Rab8: Rab8<1> (recessive); Rab8<1> PMID:33666175; Rab8<1> PMID:16049108
- nmd: nmd<rG034> (recessive); nmd<08774> (recessive) PMID:10471706; nmd<08774> (recessive); 2 more
- svp: svp<z5> PMID:18199577; svp<z4> PMID:18199577; svp<sd-22> (larval stage, recessive) PMID:14504225; 23 more
- l(3)neo50: l(3)neo50<1> (recessive) PMID:2830671
- l(2)SH1201: l(2)SH1201<SH1201> (recessive)
- CtBP: CtBP<87De-4>; CtBP<87De-14>; CtBP<03463> (recessive) PMID:10471706; 20 more
- l(2)SH1056: l(2)SH1056<SH1056> (recessive)
- l(3)S089814b: l(3)S089814b<S089814b> (recessive) PMID:9409831
- mRpS23: mRpS23<SH0272> (recessive)
- l(3)SH065: l(3)SH065<SH065> (recessive)
- l(3)S024639b: l(3)S024639b<S024639b> (recessive)
- Mef2: Mef2<25-42> (recessive) PMID:15956678; Mef2<26-49> (recessive) PMID:15956678; Mef2<30-5> (recessive) PMID:15956678; 11 more
- l(2)46DEa: l(2)46DEa<1> (recessive) PMID:7556894; l(2)46DEa<240> (recessive) PMID:7556894; l(2)46DEa<148> (recessive) PMID:7556894; 2 more
- l(2)SH0410: l(2)SH0410<SH0410> (recessive)
- l(3)S094310: l(3)S094310<S094310> (recessive) PMID:9409831; l(3)S094310<S094310> (recessive)
- Taf8: Taf8<2270> PMID:2116353
- l(1)91-1: l(1)91-1<MR> (recessive) PMID:6815525
- l(3)SH114: l(3)SH114<SH114> (recessive)
- l(2)SH1838: l(2)SH1838<SH1838> (recessive)
- l(2)SH2004: l(2)SH2004<SH2004> (recessive)
- Kdm2: Kdm2<KG04325> PMID:18923078; Kdm2<DG12810> PMID:18923078
- l(3)SH047: l(3)SH047<SH047> (recessive)
- walnut: walnut<37.5> PMID:23450845; walnut<40.2> PMID:23450845
- l(1)1P2: l(1)1P2<1> (recessive) PMID:2499512; l(1)1P2<1> (germline clone, recessive, rescuable maternal effect) PMID:2499512
- l(2)SH1622: l(2)SH1622<SH1622> (recessive)
- sgl: sgl<N71> (recessive) PMID:9272947; sgl<A31> (recessive) PMID:9272947; sgl<08310> (recessive) PMID:9272947; 8 more
- robo2: robo2<M8> (recessive); robo2<ΔIg1.4xHA> PMID:34411419; robo2<CB02898> PMID:17194782
- SPARC: SPARC<MI00329> (recessive) PMID:26839388
- Rheb: Rheb<LA01053> (recessive)
- Pc: Pc<M4> (recessive) PMID:28305404; Pc<2> (recessive) PMID:28305404; Pc<MM> (recessive) PMID:28305404; 9 more
- l(2)k14816: l(2)k14816<k14816> (recessive) PMID:9491068
- l(2)k05510: l(2)k05510<k05510> (recessive) PMID:9491068
- S(CycE[JP])68S10: S(CycE<JP>)68S10<68S10> (recessive) PMID:15454540
- Pen: oho31<k14401b> (pupal stage, recessive) PMID:9491068; oho31<k14401b> (larval stage, recessive) PMID:9491068; oho31<k14401b> (recessive) PMID:7790350; 3 more
- Trs20: Trs20<421> (recessive) PMID:15744048; Trs20<1159> (recessive) PMID:15744048; Trs20<c00766> PMID:31296556
- l(2)k05819: l(2)k05819<k05819> (recessive)
- botv: botv<2R24> PMID:27636555; botv<423> PMID:27636555
- l(2)23CDd: l(2)23CDd<A9-3> (recessive); l(2)23CDd<A19-9> (recessive)
- l(1)38: l(1)38<MR> (recessive) PMID:6815525
- l(2)44Fl: l(2)44Fl<7> (recessive) PMID:11973305; l(2)44Fl<2> (recessive) PMID:11973305; l(2)44Fl<4> (recessive) PMID:11973305; 5 more
- l(2)NC114: l(2)NC114<NC114> (recessive)
- Dll: Dll<17> (recessive) PMID:10446270; Dll<01092> (recessive) PMID:10471706; Dll<12> (recessive) PMID:3141923; 2 more
- l(3)S070806c: l(3)S070806c<S070806c> (recessive) PMID:9409831
- l(2)NC47: l(2)NC47<NC47> (recessive); l(2)NC47<NC84> (recessive)
- l(3)S045608: l(3)S045608<S045608> (recessive)
- l(3)S095203b: l(3)S095203b<S095203b> (recessive) PMID:9409831
- l(1)1Fg: l(1)1Fg<HM31> (recessive) PMID:6408464; l(1)1Fg<1> (recessive); l(1)1Fg<D42> (recessive) PMID:6408464
- 2L4744: 2L4744<2L4744> (recessive) PMID:17603107
- vari: vari<38EFa2> (recessive) PMID:9649534; vari<327> (recessive) PMID:17267446; vari<f00033> (recessive) PMID:17267446; 2 more
- l(1)CP9: l(1)CP9<1> (recessive)
- ab: ab<clu3> (recessive) PMID:7498790; ab<clu2> (recessive) PMID:7498790; ab<k02807> (recessive); 2 more
- sloth2: sloth2<KO>; sloth2<KO> (male) PMID:36346220
- l(2)00572: l(2)00572<00572> (recessive)
- Sld5: Sld5<A462> (first instar larval stage) PMID:20709026; Sld5<c01719> (first instar larval stage) PMID:20709026; Sld5<A462> (late embryonic stage) PMID:20709026; 4 more
- l(3)71CDb (lethal (3) 71CDb): l(3)71CDb<E65> (recessive); l(3)71CDb<E36> (recessive)
- l(2)SH0905: l(2)SH0905<SH0905> (recessive)
- spir: spir<1> (maternal effect, recessive) PMID:2514120; spir<5> (maternal effect, recessive) PMID:2514120; spir<6> (maternal effect, recessive) PMID:2514120; 3 more
- l(2)57Dc: l(2)57Dc<1> (recessive) PMID:2924351
- l(2)k07204: l(2)k07204<k07204> (recessive) PMID:10471706; l(2)k07204<k07204> (recessive)
- l(2)k09310: l(2)k09310<k09324> (recessive); l(2)k09310<k09310> (recessive) PMID:10471706; l(2)k09310<k09310> (recessive)
- omelet: omelet<146-34> (recessive) PMID:12930750; omelet<36-63> (recessive) PMID:12930750; omelet<40-17> (recessive) PMID:12930750
- l(2)k09208: l(2)k09208<k09208> (recessive) PMID:9491068
- Scr: Scr<6> (cold sensitive) PMID:1743486; Scr<8> (cold sensitive) PMID:1743486; Scr<Wrv6> (recessive) PMID:6418389; 19 more
- l(3)64Am: l(3)64Am<unspecified> (recessive) PMID:7789770
- Cnx14D: Cnx14D<PL42> (recessive) PMID:11744370; Cnx14D<PG156> (recessive) PMID:11744370
- GatA: GatA<S092902> (recessive); GatA<S092902> (recessive) PMID:9409831; GatA<50> (recessive) PMID:12930750; 2 more
- dre4: dre4<e55ts> (recessive, heat sensitive) PMID:2511069; dre4<e55ts> (heat sensitive) PMID:1551577; dre4<e55ts> (heat sensitive) PMID:11093245
- l(3)89Bm (lethal (3) 89Bm): l(3)89Bm<M61> (recessive); l(3)89Bm<M1610> (recessive); l(3)89Bm<M268> (recessive); 4 more
- Brr2: Brr2<Z2850> PMID:23409089; Brr2<Z1604> PMID:23409089; Brr2<Z4474> PMID:23409089; 6 more
- l(3)neo40: l(3)neo40<1> (recessive) PMID:2830671
- Su(var)3-13: Su(var)3-13<1> (recessive) PMID:2505058; Su(var)3-13<1> (recessive) PMID:3123888
- M(smoDN)K: M(smoDN)K<862> (recessive) PMID:15744048; M(smoDN)K<2518> (recessive) PMID:15744048
- Exo84: Exo84<CHa1> (recessive); Exo84<CHa2> (recessive)
- salm (spalt major): salm<03602> (recessive) PMID:9584098; salm<03602> (recessive) PMID:10471706; salm<03602> (recessive) PMID:8798144; 2 more
- l(2)k12602 (lethal (2) k12602): l(2)k12602<k12602> (recessive) PMID:9491068
- CanB2: CanB2<180> (larval stage, recessive) PMID:12019233; CanB2<180> (pupal stage, recessive) PMID:12019233; CanB2<unspecified> (recessive) PMID:12019233; 1 more
- Dsor1: Dsor1<S-1221> (recessive) PMID:8722784; Dsor1<unspecified> (recessive) PMID:11063697; Dsor1<XS520> (recessive) PMID:8722784; 7 more
- CS3-1: CS3-1<465> (recessive) PMID:12019233; CS3-1<unspecified> (recessive) PMID:12019233
- l(2)k06006 (lethal (2) k06006): l(2)k06006<k06006> (recessive)
- Rdl (Resistant to dieldrin): Rdl<MI02620-GFSTF.0> PMID:25824290; Rdl<MI02620> PMID:25824290; Rdl<f02994> (recessive) PMID:18093529; 2 more
- l(3)99DEh: l(3)99DEh<7-20> (recessive)
- l(1)ESHS16: l(1)ESHS16<1> (recessive) PMID:3923338
- l(3)SH113: l(3)SH113<SH113> (recessive)
- Dad1: Dad1<k12914> (recessive); Dad1<k12914> (recessive) PMID:10471706; Dad1<k12914> (recessive) PMID:27693235; 2 more
- l(2)26Ad: l(2)26Ad<4-1> (recessive) PMID:6441104; l(2)26Ad<DS15> (recessive) PMID:6441104; l(2)26Ad<DS-4> (recessive) PMID:6441104; 3 more
- Ask1: Ask1<MI02915> PMID:25824290
- l(3)96Be: l(3)96Be<1> (recessive)
- l(2)SH0837: l(2)SH0837<SH0837> (recessive)
- mask: mask<2328> (recessive); mask<1807> (recessive)
- dmt: dmt<M288> (recessive) PMID:8060613; dmt<S048103> (recessive); dmt<M572> (recessive) PMID:8060613; 2 more
- S(CycE[JP])59S18 (S(CycE[JP])59S18): S(CycE<JP>)59S18<59S18> (recessive) PMID:15454540
- Vps2: Vps2<CHf1> (recessive); Vps2<CHf4> (recessive); Vps2<CHf3> (recessive); 3 more
- Ttd14: Ttd14<k04811> (recessive); Ttd14<02302> (recessive); Ttd14<k04808> (recessive) PMID:10471706; 4 more
- l(3)PG1-3: l(3)PG1-3<PG1-3> (recessive) PMID:2838380
- l(3)51: l(3)51<51> (recessive) PMID:12618403
- l(2)SH1164: l(2)SH1164<SH1164> (recessive)
- l(2)SH1224: l(2)SH1224<SH1224> (recessive)
- run: run<29> (heat sensitive) PMID:1511868; run<29> (heat sensitive) PMID:1336975; run<Ta58> (recessive) PMID:11180803; 17 more
- 2L2853: 2L2853<2L2853> (recessive) PMID:17603108
- l(1)G0462: l(1)G0462<G0462> (recessive)
- l(1)ESHS51 (lethal (1) ESHS51): l(1)ESHS51<1> (recessive) PMID:3923338
- l(2)DTS18WF: l(2)DTS18WF<1> (dominant, heat sensitive)
- 2L3456: 2L3456<2L3456> (recessive) PMID:17603107
- ND-SGDH: ND-SGDH<1> (recessive) PMID:2830671; ND-SGDH<1> (recessive) PMID:10471706
- l(3)93Dd: l(3)93Dd<1> (recessive) PMID:17246190
- l(2)k09502: l(2)k09502<k09502> (recessive) PMID:9491068
- 2L1749: 2L1749<2L1749> (recessive) PMID:17603107
- Pis: Pis<1> PMID:24603715
- alphaTub84B: αTub84B<5> (recessive) PMID:9188100; αTub84B<1> PMID:3095179; αTub84B<2> PMID:3095179; 4 more
- l(2)GA339: l(2)GA339<GA339> (recessive) PMID:9637687
- l(1)19Fb: l(1)19Fb<4> (germline clone, maternal effect) PMID:2499511; l(1)19Fb<3> (recessive) PMID:97511; l(1)19Fb<4> (pupal stage, recessive) PMID:2499511; 2 more
- mesA: mesA<6>; mesA<3>; mesA<11>; 11 more
- HisRS: HisRS<G0165> (recessive); HisRS<G0358> (recessive)
- l(1)53: l(1)53<MR> (recessive) PMID:6815525
- l(2)50F7: l(2)50F7<50F7> (recessive) PMID:10101121
- neur: neur<GAL4-A101> (recessive) PMID:18061562; neur<G370> (neurogenic phenotype, recessive) PMID:8060613; neur<neo37> (recessive) PMID:2830671; 21 more
- A44: A44<A44> (recessive) PMID:16749923
- l(2)SH0168: l(2)SH0168<SH0168> (recessive)
- l(3)70Aa: l(3)70Aa<6>; l(3)70Aa<1>; l(3)70Aa<5>; 4 more
- Nipped-A: Nipped-A<IR17> (recessive) PMID:9223313; Nipped-A<8> (recessive) PMID:823073; Nipped-A<1> (recessive) PMID:823073; 10 more
- l(3)S144912: l(3)S144912<S144912> (recessive)
- 2L2870: 2L2870<2L2870> (recessive) PMID:17603108
- rumi: rumi<Δ26> (heat sensitive) PMID:21771811
- E(smoDN)N: E(smoDN)N<1649> (recessive) PMID:15744048; E(smoDN)N<1509> (recessive) PMID:15744048
- hop: hop<Tum> (semidominant) PMID:11846478; hop<Tum> (heat sensitive) PMID:8479437; hop<Tum> (heat sensitive) PMID:31891940; 59 more
- nkd: nkd<MI00209> PMID:25824290
- l(3)S132802b: l(3)S132802b<S132802b> (recessive) PMID:9409831
- l(3)66EFi: l(3)66EFi<L17> (recessive)
- l(3)04063: l(3)04063<04063> (recessive) PMID:10471706; l(3)04063<04063> (recessive)
- l(3)ry16: l(3)ry16<1> (recessive) PMID:1849859
- l(2)SH1504: l(2)SH1504<SH1504> (recessive)
- l(2)SH2103: l(2)SH2103<SH2103> (recessive)
- l(3)S103909: l(3)S103909<S103909> (recessive)
- l(2)SH2263: l(2)SH2263<SH2263> (recessive)
- l(2)F32: l(2)F32<F32> (recessive) PMID:10581287
- l(2)39ADb: l(2)39ADb<J50> PMID:17249097; l(2)39ADb<D362> PMID:17249097
- l(2)SH1464: l(2)SH1464<SH1464> (recessive)
- Pgant5 (Polypeptide N-Acetylgalactosaminyltransferase 5): Pgant5<e02157> (recessive)
- l(1)05: l(1)05<A12> (recessive); l(1)05<05> (recessive)
- lab: lab<2> (recessive, heat sensitive) PMID:7907275; lab<2> (heat sensitive) PMID:2570723; lab<01241> (recessive); 2 more
- l(3)S022378: l(3)S022378<S022378> (recessive); l(3)S022378<S022378> (recessive) PMID:9409831
- l(2)k09935: l(2)k09935<k09935> (recessive) PMID:10471706; l(2)k09935<k09935> (recessive)
- l(3)S066620b: l(3)S066620b<S066620b> (recessive) PMID:9409831
- l(1)N1: l(1)N1<1> (recessive)
- Lam: Lam<04643> (recessive) PMID:15996653; Lam<ex98> (recessive) PMID:11533666; Lam<ex91> (recessive) PMID:11533666; 11 more
- l(2)SH0559: l(2)SH0559<SH0559> (recessive)
- l(2)SH0053: l(2)SH0053<SH0053> (recessive)
- chn: chn<S2066-r3>; chn<k04218> (recessive) PMID:10471706; chn<02064> (recessive); 1 more
- l(3)9358: l(3)9358<9358> (recessive)
- l(2)CB02900: l(2)CB02900<CB02900> PMID:17194782
- l(4)102Fd: l(4)102Fd<BG> (recessive) PMID:11516399; l(4)102Fd<BT> (recessive) PMID:11516399
- l(1)291-11: l(1)291-11<1> (recessive) PMID:17246887
- Delta: Delta<F362> (neurogenic phenotype, recessive) PMID:8060613; Delta<J147> (neurogenic phenotype, recessive) PMID:8060613; Delta<H376> (neurogenic phenotype, recessive) PMID:8060613; 123 more
- Ip259: Ip259<P> (recessive) PMID:9370286
- l(3)ESH2: l(3)ESH2<ESH2> (recessive) PMID:7918101
- l(3)S010102a: l(3)S010102a<S010102a> (recessive)
- WASp: WASp<3> (pharate adult stage, recessive) PMID:11149916; WASp<1> (recessive) PMID:14980202; WASp<3> (embryonic stage, recessive, rescuable maternal effect) PMID:11149916
- alpha-Spec: α-Spec<rg41> (recessive) PMID:11404407; α-Spec<04276> (recessive); α-Spec<04276> (recessive) PMID:10471706
- l(1)HM409: l(1)HM409<HM409> (recessive) PMID:6408464
- Actbeta: Actβ<ed80> (pharate adult stage, recessive) PMID:18171686; Actβ<ed80> (recessive) PMID:18171686; Actβ<B> PMID:39804955
- l(2)42Ba: l(2)42Ba<pk81i> (recessive)
- l(1)827: l(1)827<sv> (recessive)
- l(1)CP8: l(1)CP8<1> (recessive)
- l(1)2Ca: l(1)2Ca<3> (recessive); l(1)2Ca<2> (recessive)
- l(3)S063813 (lethal (3) S063813): l(3)S063813<S063813> (recessive); l(3)S063813<S063813> (recessive) PMID:9409831
- l(2)SH1042: l(2)SH1042<SH1042> (recessive)
- PdL35B1: PdL35B1<PdL35B1> (recessive) PMID:11454765
- Mrp5: Mrp5<MI12484-TG4.0> PMID:35655259
- l(3)SH158: l(3)SH158<SH158> (recessive)
- fs(1)h: fs(1)h<18> (recessive) PMID:3923338; fs(1)h<G0093> (recessive); fs(1)h<G0495> (recessive); 6 more
- l(3)S042016b: l(3)S042016b<S042016b> (recessive) PMID:9409831
- l(2)SH1694: l(2)SH1694<SH1694> (recessive)
- l(3)s2521: l(3)s2521<s2521> (recessive)
- Rap1: Rap1<2> (recessive); Rap1<51b> (recessive)
- sd: sd<9> (recessive) PMID:8943042; sd<G0315b> (larval stage); sd<G0262> (larval stage); 16 more
- l(1)1EFi: l(1)1EFi<t471>
- P5CDh1: P5cdh1<f04633> (larval stage, recessive) PMID:21168532; P5cdh1<f04633> (pupal stage, recessive) PMID:21168532; P5cdh1<f04633> (embryonic stage, recessive) PMID:21168532; 1 more
- l(3)S057809a: l(3)S057809a<S057809a> (recessive)
- l(2)k08707: l(2)k08707<k08707> (recessive) PMID:9491068
- Hsc70-5: Hsc70-5<k06618> (recessive); Hsc70-5<k06618> (recessive) PMID:10471706; Hsc70-5<k04907> (recessive); 1 more
- l(3)71DEb: l(3)71DEb<E15> (recessive); l(3)71DEb<E55> (recessive)
- l(1)N34: l(1)N34<1> (recessive)
- hth: hth<4-4> (recessive) PMID:9463350; hth<P1-Δ15> (recessive) PMID:9450936; hth<dtl-S142204> (recessive); 15 more
- dom: dom<9> (germline clone, maternal effect) PMID:11262242; dom<k02704> (recessive) PMID:9491068; dom<LL05537> (recessive) PMID:22540035; 7 more
- l(3)S026438: l(3)S026438<S026438> (recessive) PMID:9409831
- CG3764: CG3764<MI12194-GFSTF.2> PMID:26102525
- l(3)L3130: l(3)L3130<L3130> (recessive); l(3)L3130<L3130> (recessive) PMID:10471706
- chem (chem): chem<1> (recessive) PMID:27920954; chem<2> (recessive) PMID:27920954; chem<4> (recessive) PMID:27920954; 1 more
- l(2)NC192: l(2)NC192<NC192> (recessive)
- l(3)L3F: l(3)L3F<L3F> (recessive)
- l(1)M95.1: l(1)M95.1<M95.1> (recessive) PMID:1379333
- l(2)K152: l(2)K152<1> (recessive) PMID:11668674
- step: step<k08110> (recessive); step<SH0323> (recessive); step<k11104> (recessive) PMID:10471706; 2 more
- l(1)MZ8: l(1)MZ8<1> (recessive)
- l(2)k08139: l(2)k08139<k08139> (recessive) PMID:9491068
- l(2)38Dc: l(2)38Dc<44> (recessive) PMID:9649534; l(2)38Dc<53> (recessive) PMID:9649534
- l(3)S023943: l(3)S023943<S023943> (recessive) PMID:9409831
- DCP2: DCP2<e00034> (recessive) PMID:23300696
- l(1)G0502: l(1)G0502<G0502> (pharate adult stage); l(1)G0502<G0502> (pupal stage); l(1)G0502<G0502> (adult stage)
- l(2)40Fg: l(2)40Fg<IR11> (recessive) PMID:9223313; l(2)40Fg<IR20> (recessive) PMID:9223313
- l(1)ESHS27: l(1)ESHS27<1> (recessive) PMID:3923338; l(1)ESHS27<2> (recessive) PMID:3923338
- l(2)SH0941: l(2)SH0941<SH0941> (recessive)
- l(1)1Aj: l(1)1Aj<1200C30b> (recessive) PMID:1996129
- Gyc76C: Gyc76C<5> PMID:16049108; Gyc76C<KG03723ex173> PMID:15282266; Gyc76C<CB03117> PMID:17194782; 3 more
- l(1)B22.5: l(1)B22.5<B22.5> (recessive) PMID:1379333
- l(3)S099013: l(3)S099013<S100202b> (recessive) PMID:9409831; l(3)S099013<S099013> (recessive) PMID:9409831; l(3)S099013<S099013> (recessive); 2 more
- side-VIII: side-VIII<MI04965> PMID:25824290
- mld: mld<DTS3-1> (dominant, heat sensitive) PMID:20215472; mld<DTS3-1> (dominant, heat sensitive) PMID:19342482; mld<DTS3-1> (dominant, heat sensitive)
- 2L2834: 2L2834<2L2834> (recessive) PMID:17603108
- mRpL11: mRpL11<G4907> (recessive) PMID:19282869; mRpL11<Δ1> (recessive) PMID:19282869
- larv: larv<5C> (maternal effect) PMID:1551578; larv<6> (maternal effect) PMID:1551578; larv<P131> (maternal effect) PMID:1551578; 7 more
- numb: numb<T871> (recessive) PMID:11668674; numb<2758> (recessive) PMID:9637687; numb<L176> (recessive) PMID:11668674; 8 more
- l(3)10112: l(3)10112<10112> (recessive); l(3)10112<10112> (recessive) PMID:10471706
- brat (brain tumor): brat<k06028> PMID:29580384; brat<LA00213> (recessive); brat<ts1> (recessive) PMID:826448; 11 more
- l(2)SH0545: l(2)SH0545<SH0545> (recessive)
- l(1)14Ah: l(1)14Ah<EM45> (recessive); l(1)14Ah<EM45> (recessive) PMID:8943042; l(1)14Ah<EM24> (recessive) PMID:8943042; 1 more
- l(1)9BDa: l(1)9BDa<4-63> (recessive, heat sensitive)
- brc (brachymacrochaetae): brc<5> (recessive) PMID:2499512; brc<5> PMID:6479445; brc<6> (recessive) PMID:1996129
- tor (torso): tor<rv63> (maternal effect, recessive); tor<rv34> (maternal effect, recessive); tor<rv24> (maternal effect, recessive); 75 more
- Hel25E: Hel25E<1> (recessive) PMID:6414883; Hel25E<k11511> (recessive) PMID:10471706; Hel25E<3> (recessive) PMID:9215899; 2 more
- l(4)102ABh: l(4)102ABh<3> (recessive) PMID:5569209; l(4)102ABh<2> (recessive) PMID:5569209; l(4)102ABh<4> (recessive) PMID:5569209; 3 more
- l(3)L5541: l(3)L5541<L5541> (recessive); l(3)L5541<L5541> (recessive) PMID:10471706
- l(3)S092016b: l(3)S092016b<S092016b> (recessive) PMID:9409831
- l(2)SH1110: l(2)SH1110<SH1110> (recessive)
- l(3)84Cb: l(3)84Cb<2> (recessive) PMID:17249041; l(3)84Cb<3> (recessive) PMID:17249041
- hpo: hpo<42-48> (recessive) PMID:12941273; hpo<42-47> (recessive) PMID:12941273; hpo<42-20> (recessive) PMID:12941273
- Hip14: Hip14<Z4772> PMID:23409089; Hip14<ex11> (first instar larval stage, maternal effect, recessive) PMID:18032660; Hip14<ex11> (pharate adult stage, recessive) PMID:18032660; 2 more
- l(3)04281: l(3)04281<04281> (recessive) PMID:10471706
- l(3)L10: l(3)L10<L11> (recessive) PMID:1627479; l(3)L10<L10> (recessive) PMID:1627479
- l(2)SH0435: l(2)SH0435<SH0435> (recessive)
- l(2)47A7: l(2)47A7<TH27> (recessive); l(2)47A7<TH13> (recessive)
- l(1)MZ20: l(1)MZ20<1> (recessive)
- E(Sev-CycE)A14: E(Sev-CycE)A14<A14> (recessive) PMID:10790398
- l(2)47Aa: l(2)47Aa<1> (recessive) PMID:7924981
- l(3)S104207b: l(3)S104207b<S104207b> (recessive) PMID:9409831
- eg: eg<18B> (recessive) PMID:9216994; eg<18B> (recessive) PMID:9425141
- l(3)S140009b: l(3)S140009b<S140009b> (recessive) PMID:9409831
- l(2)SH1117: l(2)SH1117<SH1117> (recessive)
- l(3)SzB72Ca: l(3)SzB72Ca<S064301> (recessive) PMID:9409831
- Nplp2: Nplp2<SK> (heat sensitive) PMID:30995484
- l(3)S098105: l(3)S098105<S098105> (recessive) PMID:9409831; l(3)S098105<S098105> (recessive)
- l(3)84Db: l(3)84Db<3> PMID:1901816; l(3)84Db<7> PMID:1901816; l(3)84Db<2> PMID:1901816; 10 more
- l(2)SH0897: l(2)SH0897<SH0897> (recessive)
- Sec13: Sec13<01031> (recessive); Sec13<01031> (recessive) PMID:10471706
- soft-boiled: soft-boiled<6-57> (recessive) PMID:12930750
- l(2)SH0191: l(2)SH0191<SH0191> (recessive)
- l(1)3Db: l(1)3Db<X1> (recessive) PMID:9226453
- msi: msi<1> (recessive) PMID:8043282; msi<DR563> (recessive)
- l(3)ry69: l(3)ry69<1> (recessive) PMID:1849859
- UbcE2H: UbcE2H<PG165> (recessive) PMID:11744370
- l(3)GPMG-30: l(3)GPMG-30<1> (recessive) PMID:9286681
- Bsb: Bsb<1> (recessive)
- l(1)G0430: l(1)G0430<G0430> (recessive)
- sog: sog<hs.PY> (heat sensitive) PMID:9012523; sog<G0160> (recessive); sog<YL26> (recessive) PMID:15872004; 11 more
- sd-13: sd-13<5> (larval stage, recessive) PMID:14504225; sd-13<5> (pupal stage, recessive) PMID:14504225
- l(1)ESHS14: l(1)ESHS14<2> (recessive) PMID:3923338; l(1)ESHS14<1> (recessive) PMID:3923338; l(1)ESHS14<1> (recessive) PMID:6408464
- Su(SuRaf1)2: Su(SuRaf1)2<2> (recessive) PMID:9927462
- l(2)k11226: l(2)k11226<k11226> (recessive); l(2)k11226<k11226> (recessive) PMID:10471706
- l(1)C31: l(1)C31<C31> (recessive) PMID:11180803
- yrt: yrt<87Ek-3>; yrt<87Ek-4>; yrt<87Ek-7>; 3 more
- l(1)G0378: l(1)G0378<G0378> (recessive)
- Stumpy: Stumpy<1> (male)
- l(2)44Fn: l(2)44Fn<5> (recessive) PMID:11973305; l(2)44Fn<8> (recessive) PMID:11973305; l(2)44Fn<7> (recessive) PMID:11973305; 7 more
- nuf: nuf<2> (maternal effect, recessive) PMID:8269851; nuf<1> (maternal effect, recessive) PMID:8269851
- l(3)73Am: l(3)73Am<73> (recessive)
- l(2)24EFb: l(2)24EFb<1> (recessive); l(2)24EFb<2> (recessive)
- l(3)S091306: l(3)S091306<S091306> (recessive)
- l(1)G0362: l(1)G0362<G0362> (prepupal stage); l(1)G0362<G0362> (pupal stage); l(1)G0362<G0362> (larval stage); 1 more
- lsn (larsen): lsn<5F3-8> (recessive) PMID:17268469
- l(1)302-9: l(1)302-9<1> (recessive) PMID:17246887
- jing: jing<07112> (recessive); jing<k10323> (recessive); jing<k03404> (recessive); 13 more
- Act5C: Act5C<G0009> (recessive); Act5C<G0025> (recessive); Act5C<PG40> (recessive) PMID:11744370; 9 more
- foi: foi<j8E8> (recessive) PMID:10471706; foi<j8E8> (recessive); foi<neo13> (recessive) PMID:2830671
- l(3)61Da: l(3)61Da<286-4> (recessive) PMID:8582613
- l(2)C805: l(2)C805<C805> (recessive) PMID:12324947
- l(3)S097408: l(3)S097408<S097408> (recessive) PMID:9409831
- l(2)k12402: l(2)k12402<k12402> (recessive) PMID:10471706; l(2)k12402<k12402> (recessive)
- l(2)IR12: l(2)IR12<IR12> (recessive) PMID:9223313
- l(3)64Bj: l(3)64Bj<D1> (recessive) PMID:8208247
- sced: sced<1> (maternal effect, recessive) PMID:8269851; sced<1> (maternal effect) PMID:11146628
- l(2)SH0750: l(2)SH0750<SH0750> (recessive)
- l(3)S070503b: l(3)S070503b<S070503b> (recessive) PMID:9409831
- Np: Np<29> (recessive) PMID:11973305; Np<22> (recessive) PMID:11973305; Np<21> (recessive) PMID:11973305; 27 more
- Cpr: Cpr<e5> (recessive)
- l(3)L1233: l(3)L1233<L1233> (recessive) PMID:10471706; l(3)L1233<L1233> (recessive)
- l(2)hs: l(2)hs<1> (recessive, heat sensitive) PMID:1563965; l(2)hs<1> (recessive, heat sensitive) PMID:1960104
- lmd: lmd<1> PMID:11714674; lmd<2> PMID:11714674
- l(1)10Ad: l(1)10Ad<4> (recessive); l(1)10Ad<4> (recessive) PMID:6408464; l(1)10Ad<9> (dominant, heat sensitive); 16 more
- l(3)S090314: l(3)S090314<S090314> (recessive)
- Su(SuRaf1)10: Su(SuRaf1)10<10> (recessive) PMID:9927462
- Mer: Mer<4> PMID:18186933; Mer<4> PMID:24595234; Mer<ts1> (recessive, heat sensitive) PMID:11171392; 9 more
- l(1)H21: l(1)H21<H21> (recessive) PMID:3821869
- fs(1)M40: fs(1)M40<1> (rescuable maternal effect)
- DCTN1-p150: DCTN1-p150<Gl-1> PMID:2984667; DCTN1-p150<Gl-1> (recessive) PMID:1828535; DCTN1-p150<Gl-1> (recessive)
- l(3)S067205b: l(3)S067205b<S067205b> (recessive) PMID:9409831
- wcd (wicked): wcd<k07824> (recessive); wcd<k16901> (recessive) PMID:10471706; wcd<k07824> (recessive) PMID:10471706; 3 more
- EDTP: EDTP<Δ> (recessive) PMID:16428301
- l(3)S014708: l(3)S014708<S014708> (pupal stage, recessive); l(3)S014708<S014708> (recessive) PMID:9409831; l(3)S014708<S014708> (larval stage, recessive)
- Arf4 (ADP ribosylation factor 4): Arf4<A> PMID:39804955
- l(1)17Ag: l(1)17Ag<13-81> (recessive); l(1)17Ag<14-95-2> (recessive)
- Usp7: Usp7<KG06814> (male) PMID:15749019; Usp7<KG06814> PMID:39190345
- l(3)99DEb: l(3)99DEb<3-2> (recessive)
- GlnRS: GlnRS<05461> (recessive) PMID:10471706; GlnRS<05461> (recessive); GlnRS<s1926b> (recessive) PMID:10471706
- p115: p115<KO> PMID:37683644
- l(3)S097613b: l(3)S097613b<S097613b> (recessive) PMID:9409831
- l(3)ry116 (lethal (3) ry116): l(3)ry116<1> (recessive) PMID:1849859
- l(3)Ax7: l(3)Ax7<Ax7> (recessive) PMID:9622575
- Ndw: Ndw<1> (recessive)
- U2A: U2A<1.W> PMID:27035939
- hid: hid<hs.PG> (heat sensitive) PMID:9814704; hid<hs.PG> (heat sensitive) PMID:7622034; hid<hs.PG> PMID:10655220; 2 more
- l(1)G0184: l(1)G0184<G0184> (pharate adult stage); l(1)G0184<G0184> (recessive); l(1)G0184<G0184> (prepupal stage); 2 more
- l(1)1Fd: l(1)1Fd<1> PMID:8510653; l(1)1Fd<1> (germline clone, maternal effect, recessive) PMID:2499512; l(1)1Fd<1> (pupal stage, recessive) PMID:2499512
- Chd1: Chd1<A7-4> (recessive)
- l(2)k16904: l(2)k16904<k16904> (recessive)
- Vps25: Vps25<k08904> (recessive); Vps25<k08904> (recessive) PMID:10471706; Vps25<A3> (somatic clone) PMID:17947427
- Ada2a: Ada2a<d189> (P-stage) PMID:16135810; Ada2a<d189> (third instar larval stage) PMID:16135810
- l(1)ESHS36: l(1)ESHS36<1> (recessive) PMID:3923338
- otu: otu<1> (heat sensitive) PMID:8443104
- E(Sev-CycE)G66: E(Sev-CycE)G66<G66> (recessive) PMID:10790398
- l(2)39ADc: l(2)39ADc<K490> PMID:17249097
- Nu: Nu<1> (recessive)
- fcl: fcl<2C> (larval stage, recessive) PMID:1551578; fcl<2> (embryonic stage, recessive) PMID:1551578; fcl<2> (maternal effect) PMID:1551578; 7 more
- l(3)65ACb: l(3)65ACb<AA25> (recessive) PMID:7828848; l(3)65ACb<D6> (recessive) PMID:7828848
- l(3)S104903a: l(3)S104903a<S104903a> (recessive) PMID:9409831
- l(1)302-3: l(1)302-3<1> (recessive) PMID:17246887
- l(2)k05422a: l(2)k05422a<k05422a> (recessive) PMID:7789767
- dally: dally<06464> (recessive) PMID:10471706
- mir-276a: mir-276a<KO> (recessive) PMID:27162360; mir-276a<KO> (recessive) PMID:25535920
